Organism: Mus musculus
Source: miEAA, GO Annotations indirect mature

microRNAs (8):
- mmu-let-7b-5p
- mmu-miR-124-3p
- mmu-miR-141-3p
- mmu-miR-145a-5p
- mmu-miR-15a-5p
- mmu-miR-223-3p
- mmu-miR-3065-5p
- mmu-miR-340-5p

microRNA set: satellite cell activation involved in skeletal muscle regeneration (GO:0014901)
